GO term: antimicrobial humoral response
Species: Xenopus laevis
Database: Gene Ontology annotations
Description: An immune response against microbes mediated through a body fluid. Examples of this process are seen in the antimicrobial humoral response of Drosophila melanogaster and Mus musculus.
Identifier: GO:0019730
Parent terms: is a humoral immune response; is a defense response to symbiont
Child terms with annotated genes: antimicrobial humoral immune response mediated by antimicrobial peptide (4)
Aspect: biological process
Evidence codes: ISS sequence or structural similarity

Genes annotated directly (1):
- colec11.L (collectin subfamily member 11 L homeolog): acts upstream of or within, ISS

Further genes annotated to more specific terms (4):
levi.L, magainins.L, pgq.L, xt6l.L
